microRNA set: NCSTN
Species: Homo sapiens
Database: miEAA, miRTarBase mature

microRNAs (9):
- hsa-miR-10a-5p
- hsa-miR-455-5p
- hsa-miR-16-5p
- hsa-miR-769-5p
- hsa-miR-93-3p
- hsa-miR-21-5p
- hsa-miR-186-5p
- hsa-miR-339-5p
- hsa-miR-24-3p
